Organism: Saccharomyces cerevisiae S288C
Source: Gene Ontology annotations
Aspect: molecular function
Evidence codes: IBA biological aspect of ancestor; IEA electronic annotation

Genes annotated directly (3):
- HMT1: enables, IEA; IBA
- HSL7: enables, IEA
- RMT2: enables, IEA

Further genes annotated to more specific terms (2):
SFM1, YKL162C

GO term: protein-arginine N-methyltransferase activity
Catalysis of the reaction: S-adenosyl-L-methionine + (protein)-arginine = S-adenosyl-L-homocysteine + (protein)-N-methyl-arginine.
Identifier: GO:0016274
Synonyms: PRMT activity
Parent terms: is a protein methyltransferase activity; is a arginine N-methyltransferase activity
Child terms with annotated genes: protein arginine N5-methyltransferase activity (1); protein-arginine omega-N monomethyltransferase activity (3); protein-arginine omega-N asymmetric methyltransferase activity (1); protein-arginine omega-N symmetric methyltransferase activity (2)
